Organism: Homo sapiens
Source: Probes & Drugs

Targets (18):
- PSEN1 (presenilin 1): modulator; biochemical pActivity 4.0; drug target
- PTGS1 (prostaglandin-endoperoxide synthase 1): biochemical pActivity 4.36
- MAPT (microtubule associated protein tau): biochemical pActivity 4.9
- HIF1A (hypoxia inducible factor 1 subunit alpha): biochemical pActivity 5.7
- KMT2A (lysine methyltransferase 2A): biochemical pActivity 4.4
- CYP2C9 (cytochrome P450 family 2 subfamily C member 9): biochemical pActivity 5.05
- PTGS2 (prostaglandin-endoperoxide synthase 2): cellular pActivity 5.89
- PSENEN (presenilin enhancer, gamma-secretase subunit): modulator; biochemical pActivity 4.0; drug target
- FBXO3 (F-box protein 3): biochemical pActivity 4.45
- MEN1 (menin 1): biochemical pActivity 4.4
- CYP2C19 (cytochrome P450 family 2 subfamily C member 19): biochemical pActivity 6.2
- CYP1A2 (cytochrome P450 family 1 subfamily A member 2): biochemical pActivity 4.75
- APH1B (aph-1B gamma-secretase subunit): modulator; biochemical pActivity 4.0; drug target
- LMNA (lamin A/C): biochemical pActivity 5.5
- APH1A (aph-1A gamma-secretase subunit): modulator; biochemical pActivity 4.0; drug target
- HPGD (15-hydroxyprostaglandin dehydrogenase): biochemical pActivity 4.7
- PSEN2 (presenilin 2): modulator; biochemical pActivity 4.0; drug target
- NCSTN (nicastrin): modulator; biochemical pActivity 4.0; drug target

Compound: TARENFLURBIL
